protein O-linked glycosylation via mannose
Candida albicans SC5314, Gene Ontology annotations

A glycoprotein biosynthetic process starting with the covalent linkage of a mannose via an alpha-glycosidic bond to the oxygen atom of a serine or threonine side chain in a protein, which can be further elongated with the sequential addition of sugar units resulting in the formation of a protein O-linked glycan.

Identifier: GO:0035269
Synonyms: protein amino acid O-linked mannosylation
Parent terms: is a protein O-linked glycosylation
Aspect: biological process
Evidence codes: IBA biological aspect of ancestor; IGI genetic interaction; IMP mutant phenotype

Genes annotated directly (7):
- DOM34: acts upstream of or within, IGI with CGD:CAL0000192847 PMID:27768707
- MNT1 (alpha-1,2-mannosyltransferase KTR1): acts upstream of or within, IMP PMID:15519997
- MNT2 (alpha-1,2-mannosyltransferase KRE2): acts upstream of or within, IMP PMID:15519997; IGI with CGD:CAL0000188662 PMID:15519997
- BMT1 (Bmt1p): acts upstream of or within, IMP PMID:26389126
- PMT1 (dolichyl-phosphate-mannose-protein mannosyltransferase): acts upstream of or within, IMP PMID:15470244 | involved in, IBA
- BMT3 (Bmt3p): acts upstream of or within, IMP PMID:26389126
- PMT4 (dolichyl-phosphate-mannose-protein mannosyltransferase): acts upstream of or within, IMP PMID:15470244 | involved in, IBA

Genes annotated directly: involved in, IBA (4):
DPM1, PMT2, PMT5, PMT6
